Disease: Lambert-Eaton myasthenic syndrome
Species: Mus musculus
Database: Rat Genome Database disease ontology annotations
Description: A neuromuscular junction disease that is characterized by an abnormality of acetylcholine (ACh) release at the neuromuscular junction which results from an autoimmune attack against voltage-gated calcium channels (VGCC) on the presynaptic motor nerve terminal.
Identifier: DOID:0050214
Synonyms: Eaton-Lambert Myasthenic-Myopathic Syndrome; Eaton-Lambert syndrome; LEMS; myasthenic-myopathic syndrome of Eaton Lambert
Parent terms: is a autoimmune disease of musculoskeletal system; is a autoimmune disease of peripheral nervous system; is a neuromuscular junction disease; is a Nervous System Paraneoplastic Syndromes
Evidence codes: IAGP association of genotype and phenotype; ISO sequence orthology

Genes annotated directly (3):
- Cacna1a (calcium channel, voltage-dependent, P/Q type, alpha 1A subunit): IAGP from MouseDO
- Cacna1b (calcium channel, voltage-dependent, N type, alpha 1B subunit): ISO PMID:16289869
- Chrm1 (cholinergic receptor, muscarinic 1, CNS): ISO PMID:17764462
